# ZBTB49 (zinc finger and BTB domain containing 49)

Organism: Homo sapiens
Source: ChEA3, GTEx co-expression library
Content: the 300 genes whose expression follows the factor's most closely across GTEx samples

Co-expressed genes (300):
TBX19, RASD1, POMC, INSM1, AVPR1B, C2CD4A, HFM1, ASB16-AS1, NELFCD, NPTX2, ABCA7, XRCC1, ZNF263, C17orf107, TMEM61, TRIM39, ABHD16A, ODC1, STAT5B, TOP3A, CLDN9, SDHAF2, CHST8, RMC1, GMEB1,
GAL, MTG2, CCDC174, COQ8B, WRAP73, LINC00954, ZNF140, C8orf76, TTN-AS1, LIN37, ZNF230, RNF31, ZNF687, PIGG, VPS33A, MIR7-3HG, FFAR4, OR10G3, SIX6, APBA3, ZNF10, PRL, FBXO31, ZNF586, ARSG,
ZNF746, NNAT, RSBN1, ZNF18, SUPT20H, FBXO38, LHX3, DPH1, TAC4, ZNF526, KIN, ALKBH1, REC8, VIPAS39, LINC00664, CRYBA2, ZNF79, NKAP, TTI2, SLC15A4, TIRAP, ZNF417, TMEM260, ZNF222, COL22A1,
DMBX1, ARFGAP1, PHF12, AIM2, DNTTIP1, GEMIN7, METTL25, BANP, CWF19L1, MSL2, ZNF398, CRNKL1, DNMT3A, ZNF674-AS1, ZSCAN22, ZNF394, USP15, NAIF1, ZNF143, HSPBAP1, ZBTB9, BUD13, UBR5-DT, NME6, ZNF174,
ZNF7, QTGAL, EOLA1, TFEB, CYB5R4, RBBP5, AXIN1, HLA-G, NAA60, CARS2, ZNF764, AP5B1, C2orf68, NSUN5, U2AF1, CARD8-AS1, ZNF564, VMA12, CPSF7, ZC3H10, MED17, ZNF319, PIGBOS1, RIPOR2, SH2B2,
C14orf39, CSNK1D, FBXL9P, RNF25, SCNM1, ZKSCAN7, SLC9A8, NHSL2, REM2, SWSAP1, WRAP53, GNB3, MXD3, INTS15, KBTBD4, CNOT3, MCTP2, INTS4, C16orf54, TMEM216, CCDC22, BAIAP3, RARA, LINC01410, ZBTB48,
LINC00528, THAP7, POU1F1, ABT1, ADAM8, DDX59, SDF2, YY1AP1, BIN3, DOK3, NRDE2, SCYL3, PIK3CG, GHSR, TEPSIN, SNX20, TLR9, FBXO10, MAU2, CCDC97, CDKN2A, TBC1D25, ORAI2, ABCC8, ZNF438,
NRF1, PCIF1, SLC22A4, VWA7, DOCK1, LMX1A, PHF21B, USP10, RASGRP4, NCF2, HCFC1, VIM-AS1, ICAM3, CYREN, TSEN34, TAF12, RGS19, LRRC25, MAP2K7, GPR50-AS1, ZDHHC18, TLR1, TLR6, ARL11, FAM86B3P,
RAC2, ZSCAN16, CLP1, ZNF81, ADGRE2, NLRP1, TREML2, NRBF2, ST20, TMEM60, RARA-AS1, UBOX5, C21orf58, E2F4, ZNF490, PSTPIP2, FGD3, ISY1, BIN2, TTI1, GRK6, ZNF557, ACBD6, FPR2, MPPE1,
QSOX2, SART1, MYO1F, POLR1H, PCGF1, RNF111, SPRED1, CD53, TNFRSF10C, MEFV, GMIP, MAPK14, C14orf93, VAV1, EIF1AD, APOBEC3A, RAMAC, C3orf62, GPR141, TCEANC, TRIM27, ARHGAP25, DEDD, C5AR1, DHX34,
LCP1, CNOT10, ARID3A, GPSM3, MTMR14, PILRA, PROP1, LYN, SP110, ZNF335, ZXDC, EVI2B, ELL, LILRB3, CCR10, CITED1, EDEM2, WAS, PIGB, GPATCH3, ABTB1, LINS1, STK40, LAPTM5, SELPLG,
MSL3, CLEC4A, GPR65, SIRPB1, HBB, XPO6, EXOC3, CFP, BACC1, PPP1R3D, PPP2CB, RRP12, DRG2, NPHP4, NCF1C, ARHGAP27P1, HCG27, RNF149, COMMD5, SNIP1, MIR503HG, MOB3A, EPC1, PIK3CD, LILRA1
